Factor: PRMT5 (protein arginine methyltransferase 5)
Species: Homo sapiens
Database: ChIP-Atlas target genes
Method: ChIP-seq peaks within 1 kb of the transcription start site, averaged over public experiments; at most 1,000 genes are listed

Genes ranked by mean peak score (500):
MTRNR2L2, XKR7, MTRNR2L8, HTR5A, NPAS4, L1CAM, EPHA10, RGPD2, RGPD1, CELSR3, HPCA, IQSEC3, CPLX2, MAPK8IP2, SCRT1, CPNE9, CYB5R4, GLRA1, SNAP25, MTRNR2L9, FLOT1, AP3B2, OGDHL, HES3, MANEAL,
ACTL6B, SCG3, NPPB, LHFPL5, CACNG3, BARHL1, DNAJC6, VGF, PGBD5, ANK1, YIF1A, SVOP, RAB37, STMN3, NEUROD4, DNMT3A, ANKHD1-EIF4EBP3, ANKHD1, PCBP2, SCAMP5, SLC35E2A, UNC13A, PTPRN, GPR78, TSEN54,
CASKIN2, BICDL1, SRRM3, PDE4C, KCNH6, CRH, GRM1, SLC39A3, PDE1C, SCGN, TMEM181, ATL3, GDAP1, SST, TRAF1, CHGB, CALB1, SH2B2, LRRC8B, CCDC92B, CHRM4, DDAH2, CKMT1B, ZNF579, GPR158,
RTN2, ZC3H10, PGK1, SPIRE2, H4C12, SPATC1L, SLC12A5, DNAJC11, DAXX, MARCHF4, SYT5, MAPK8IP1, DRD2, SLC8A2, H1-2, CELF6, KCNH4, CHRNB2, PRCC, PRDX1, TPH2, ITGB2, CHGA, SLC35E2B, CLVS1,
CPNE4, ANKRD1, H4C3, SYNJ1, PAQR4, CNOT4, CKMT1A, HBQ1, CD68, S100A8, PSMD3, UBAP2L, LTAP1, TRAK1, RPH3A, CDH23, PPFIA3, C19orf73, UCKL1, SEZ6L2, ASPHD1, UBE2L3, CDC27, SYP, ACSL6,
CEP295, SLC25A13, RPL31, LGR6, PBLD, HNRNPH3, DUT, GJA10, UBE2I, ZCCHC7, KDELR1, GBA1, SIRT4, DVL2, EIF4H, TMEM43, CHCHD4, B3GALT4, GRM2, MTRNR2L10, HNRNPUL1, DIABLO, HMGA1, SELENOT, TRIM67,
RPS29, H4C15, H4C14, PTPRN2, SPTBN4, BSN, CCDC85B, RIN1, TAGLN2, HRH3, MED15, SRSF3, R3HDM2, SMIM12, NFE2L2, RGL2, MMP24, SEZ6, PHF1, DISP2, MARCHF11, NUP214, SMARCD2, DHX40, GRIN1,
POLDIP3, MAPK8, TMEM121B, PLAAT5, H4C11, TBL1X, RAD23A, WDR74, FMNL3, COL5A3, NPDC1, PEX39, KCNK12, MKLN1, NDST2, CARNMT1, STX16, LHX3, CPLX1, COPS6, S100A2, MAZ, EVI5, GPR6, CFLAR,
TFAP2A, CCNL1, RPS20, ECSIT, ABCA3, KRT80, HCN3, SCRT2, CFAP418, TTC9B, H4C8, FAM131A, CHMP2A, SSBP1, SH3BP4, IMMP2L, KHSRP, ZBTB38, SP2, SLC6A5, KRTAP2-4, STAT3, ATAT1, HEMK2, H2AZ1,
CCDC88C, PAK1IP1, C6orf52, PLCH2, H2BC11, H2AC11, SCRIB, RRP1B, HSF2BP, WDR6, SOX6, C11orf58, CUL7, NXPH1, MAD2L1BP, H4C2, PSMG1, GLRA3, SACK1E, UTP3, SURF6, QSOX2, NABP2, INTS12, GSTCD,
GRAMD2A, SETD5, VPS28, C18orf32, GCFC2, LRIT2, H2BC4, H2BC12, H2AC6, H2AC12, CLIP2, NADK2, BEND7, EDC4, TWIST2, UTP11, ILF2, AMDHD2, BACC1, WTAP, WDR26, UBE2J1, SOD2, CLDN2, ZCWPW1,
MEPCE, TRIB1, TEAD3, HOMER1, DDX59, DNAJC9, CCDC107, SPINK4, C12orf57, ZBTB4, POLR2A, TNFRSF12A, RBM45, PUS7, VARS2, RHBDD1, PRKAG1, KRABD2, RBBP5, MPHOSPH10, MCEE, KATNA1, ITSN1, HSPA6, GABRD,
CRYZL1, FANCI, CCAR2, PSMD14, NRAS, KCNMA1, GHITM, UQCC6, XPC, SRSF4, NSG2, LSM3, GABARAP, PRAME, PAFAH2, TRA2B, TMEM259, P4HA1, KIAA1958, DDX5, HSDL2-AS1, ZNF843, PRKDC, MCM4, ZNF785,
ZNF429, SCAND3, SSR3, PRKCI, HES1, USP14, TSTD2, SELENOH, NCBP1, MRPL24, IQCB1, EAF2, ZNF76, SLC39A13, PIK3R3, PCNA, NBPF1, CDC16, ZBTB33, YJU2, PPIG, PAXBP1, NAMPT, FAM53C, CDC25C,
TMEM198, TFAM, GPR137, CHPF, RNF130, AKAP8, TOP3B, TIMM13, SPTBN5, PNPLA8, NIPBL, MARCHF7, DPP9, DNM2, C19orf53, SSBP2, MYLIP, CUL5, SLC24A1, NET1, NDUFAF2, IQCH, INTS14, ERCC8, CD55,
AAGAB, TMEM145, SYT12, NDUFS7, CSRNP1, AIP, ZNHIT2, FAM185A, ARID1A, TCERG1, SF3A3, LZTR1, ZKSCAN3, UBN2, OGFRL1, SUMF2, QSER1, UBR2, NFYC, KIF14, ETS1, COTL1, INTS2, DHX8, SYN1,
DCUN1D1, ZMPSTE24, RBM25, PDE7A, MTF2, REEP3, JMJD1C, H3C15, H3C14, H2AC19, H2AC18, GPR108, ARL2, S100A16, H2BC5, FAM133B, ERCC1, BRD2, AKAIN1, RINT1, CCN2, SRSF7, RAB11A, MPZL3, ITPRID2,
PRDM10, PIP4K2B, WAC, RPP25, NAT10, MGA, ICAM4, HES6, EIF3B, BLOC1S1, B3GALNT2, AKAP9, TMEM267, PHPT1, MRPL40, HIRA, H1-4, BAG6, VPS45, NCAPG, LSM5, CCDC146, ADNP, VWA7, SGTA,
SRP19, ATP5MC3, SIX3, NAPEPLD, HS3ST2, HEXIM1, GET4, POFUT4, MFN1, THOC6, HCFC1R1, GNAI3, DUS4L-BCAP29, DUS4L, COG5, PRRT2, POLR2J3, OSBP, ZCWPW2, AZI2, TMEM168, GNB2, FAM120B, SNAPC5, SCYL1,
MRPL17, AGPS, PRR19, PRPF19, PAFAH1B3, IER5, CAPNS1, RNF182, VEZF1, RBM12, CPNE1, NUP42, LTV1, DDX21, TRIP4, ATP5MC2, CETN3, TP53, BTG2, CCNE1, MYOG, PTEN, DNMT1, CDKN1B, CDH1
